Organism: Homo sapiens
Source: ChEA3, ARCHS4 co-expression library
Content: the 300 genes whose expression follows the factor's most closely across public RNA-seq samples

Co-expressed genes (300):
CA5A, TCF23, NPFFR1, FAM221A, ZNF556, ZBTB8B, TSLIG3C, NMNAT1, MORN3, AP4S1, ZNF793, ZBTB8A, HCAR1, RPS6KA5, CRPPA, RILPL1, SLC35E3, ZNF713, GEMIN6, TLCD2, OR7D2, TMEM266, EXOSC6, METTL2B, HERC2P8,
HERC2P5, P2RX5-TAX1BP3, C5AR2, TRIM73, GABPB2, GTF2IRD2, ZNF554, MPV17L, MRPS17P1, PSPN, PKD1L2, ZNF814, KIR3DX1, ZNF774, ZNF850, ZNF785, PDZD7, PCBD2, KIF6, SPIRE2, ZNF891, TRIM72, LRRC57, TRAPPC2, ACBD7,
XPNPEP3, ZNF506, ZNF716, CCNB3P1, DAND5, ZNF665, IAH1, CNR2, IZUMO2, LRRD1, NUCB1, RNFT2, MOGAT3, SLC9A4, DISP2, MCF2L2, TAF8, CCDC122, SEC61A1, ZNF273, PDCD6IPP2, PRXL2C, FAM227A, OLA1P3, BCAS4,
TMEM105, PCDHB1, TCEANC2, SLC52A1, ZNF674, SNX29P2, TERB1, SKA1, SH2D3A, PRR19, KCTD19, RBM22P2, LRRC36, CHAF1B, NUGGC, SDF4, TFAP4, AGO3, PROSER3, MTFMT, PDE4C, ZNF490, ZNF969P, ZNF8, ZNF70,
OLA1P2, ZNF383, RDH13, PCDHGA6, ZC3H12D, PGBD4, FOXL2NB, SUZ12P1, RASGRP3, ATP1A4, SLC14A2, CNKSR3, HYPK, ZNF320, HINFP, ZKSCAN3, DHODH, USHBP1, CEACAM22P, ZNF385C, TOR1AIP2, GPR155, ZNF382, AMD1P4, ZBTB25,
ZNF396, CATSPERG, PAAF1, ADGRD2, BNIP3P28, HYKK, CFAP92, RIMS2, SLC25A16, PDIA3, METTL21A, XKR9, LINC02210, BLOC1S3, AP1S3, TSLIG1, P4HB, ZNF445, RHBG, MBD5, MTND4P30, SPC25, SCIMP, IHO1, F2RL3,
NOL9, ZNF835, MANSC1, RPS6P20, ZBTB3, PPP5D1P, TMEM192, RPN1, LCTL, NSRP1, DPYSL2, ATP8B3, IFT22, TSPYL1, KCNG4, MKRN9P, PEX26, CABP4, WDR1, PABIR3, GANAB, GPR82, TSPAN10, LSM12, YIPF4,
OPA3, SPACA6, LRTOMT, SLITRK5, OPRD1, SPATS2, CMC2, FAM153CP, ZNF726, ZDHHC24, ZNF99, SLC39A1, APH1A, ZNF829, INGX, ZNF431, FBXO48, GTF2IP7, PTGR2, MAP3K15, TMEM239, FAAP24, PLEKHD1, SRSF6, ZNF26,
NEK5, FER1L5, SLC25A45, CYP27C1, PTTG1IP, ZDHHC8BP, ISY1-RAB43, HNRNPA1P54, TRPV1, SLC36A2, TMEM213, BLTP2, CACUL1, PTGES3L, LYRM7, AEBP2, GLB1L3, RAD51C, MACROD2, IRGQ, MTO1, POLN, STMND1, HDLBP, ZNF90P3,
ZNF843, ELOCP33, CHPF2, ZNF766, MEIOC, FLII, RAB21, TRMT9B, CA6, EFCAB11, LYRM4, DCDC1, ARHGAP42P4, TBC1D24, PCDHA9, PXMP4, COX18, CCDC150, MYH9, FBXL18, PLA2G4C, NOS1, SURF4, RER1, CYP3A43,
ASPA, DZANK1, XKR4, NICN1, ZNF500, ALG14, CYSLTR1, TMEM68, EFCAB12, FAM76A, DAPK2, WHAMM, ORC4, GRK4, ABHD1, NDUFV3, DNAL1, TRA2A, MARVELD2, SPRYD4, IDO2, EIF4H, WFDC1, GYG2P1, LY6G5B,
INPPL1, DMC1, BNIP3P37, AP1M1, AFMID, SLC26A8, CCDC38, TAS2R4, MGAT4C, FBXL20, PLXNB2, DFFA, STPG1, ZFP14, ZNF527, TBXA2R, SCLY, NIBAN2, LCLAT1, CFAP74, SND1, ORC6, POU5F2, FUT2, SRGAP3

Transcription factor: TERF2 (telomeric repeat binding factor 2)
